signal peptidase complex
Arabidopsis thaliana, Gene Ontology annotations

A protein complex that is located in the endoplasmic reticulum membrane and cleaves the signal sequence from precursor proteins following their transport out of the cytoplasmic space.

Identifier: GO:0005787
Parent terms: is a membrane protein complex; is a endoplasmic reticulum protein-containing complex; is a serine-type endopeptidase complex; part of endoplasmic reticulum membrane
Aspect: cellular component
Evidence codes: IBA biological aspect of ancestor; IEA electronic annotation

Genes annotated directly (4):
- AT1G34640 (peptidase): part of, IEA
- AT1G52600 (Peptidase S24/S26A/S26B/S26C family protein): part of, IBA; IEA
- AT3G15710 (Peptidase S24/S26A/S26B/S26C family protein): part of, IBA; IEA
- AT4G40042 (Microsomal signal peptidase 12 kDa subunit (SPC12)): part of, IEA

Genes annotated directly: part of, IEA; IBA (5):
- AT5G27430 (Signal peptidase subunit)
- AT2G39960 (Microsomal signal peptidase 25 kDa subunit (SPC25))
- AT3G05230 (Signal peptidase subunit)
- AT4G04200 (Microsomal signal peptidase 25 kDa subunit (SPC25))
- AT2G22425 (Microsomal signal peptidase 12 kDa subunit (SPC12))
